glutathione transferase activity
Escherichia coli K-12, Gene Ontology annotations

Catalysis of the reaction: RX + glutathione = an S-substituted glutathione + a halide anion + H+.

Identifier: GO:0004364
Synonyms: glutathione conjugation reaction
Parent terms: is a transferase activity, transferring alkyl or aryl (other than methyl) groups
Aspect: molecular function
Evidence codes: IBA biological aspect of ancestor; IDA direct assay; IEA electronic annotation

Genes annotated directly (4):
- gstA (glutathione S-transferase GstA): enables, IDA PMID:7798255; IEA; IBA
- gstB (glutathione S-transferase GstB): enables, IDA PMID:20921376; IEA; IBA
- yfcF (glutathione S-transferase YfcF): enables, IDA PMID:17018556; IEA; IBA
- yqjG (glutathionyl-hydroquinone reductase YqjG): enables, IEA

Genes annotated directly: enables, IBA (4):
yfcG, yncG, yghU, yibF
